Organism: Homo sapiens
Source: Enrichr library GeneSigDB
Set type: gene signatures transcribed from tables of published papers
Resource: https://pubmed.ncbi.nlm.nih.gov/22110038/

Genes (11):
SLC7A11, SERPINE1, NR1H4, CYP1A1, RASD1, SOS1, IGFBP3, MRAS, PALMD, CYP1B1, CCN1

Gene list: 19895793-Table2
Study: PMID:19895793
